# glycerophosphoinositol inositolphosphodiesterase activity

Organism: Mus musculus
Source: Gene Ontology annotations
Aspect: molecular function
Evidence codes: IDA direct assay; IEA electronic annotation

Catalysis of the reaction: H2O + 1-(sn-glycero-3-phospho)-1D-myoinositol = 1D-myo-inositol 1-phosphate + glycerol.

Genes annotated directly (1):
- Gdpd2 (glycerophosphodiester phosphodiesterase domain containing 2): enables, IDA PMID:19596859; IEA

Identifier: GO:0047394
Synonyms: 1,2-cyclic-inositol-phosphate phosphodiesterase activity
Parent terms: is a phosphoric diester hydrolase activity
